Organism: Rattus norvegicus
Source: Reactome, Enrichment Map gene sets
Note: members projected from human orthologs

Genes (1):
Cyp1a2

Pathway: Aromatic amines can be N-hydroxylated or N-dealkylated by CYP1A2
Identifier: 10184097
